# Modoc virus non-structural protein 2A

Organism: Homo sapiens
Source: Enrichr library Virus-Host PPI P-HIPSTer 2020
Set type: human proteins that interact, or are predicted to interact, with a virus or viral protein
Resource: http://phipster.org/

Genes (19):
- APP (amyloid beta precursor protein)
- ATM (ATM serine/threonine kinase)
- BRCA1 (BRCA1 DNA repair associated)
- BRD3 (bromodomain containing 3)
- BRD4 (bromodomain containing 4)
- CDK2 (cyclin dependent kinase 2)
- CECR2 (CECR2 histone acetyl-lysine reader)
- CREBBP (CREB binding lysine acetyltransferase)
- EP300 (EP300 lysine acetyltransferase)
- ESR1 (estrogen receptor 1)
- GRB2 (growth factor receptor bound protein 2)
- KAT2B (lysine acetyltransferase 2B)
- SMARCA4 (SWI/SNF related BAF chromatin remodeling complex subunit ATPase 4)
- SRC (SRC proto-oncogene, non-receptor tyrosine kinase)
- STAT1 (signal transducer and activator of transcription 1)
- STAT3 (signal transducer and activator of transcription 3)
- TERF1 (telomeric repeat binding factor 1)
- TERF2 (telomeric repeat binding factor 2)
- VARS1 (valyl-tRNA synthetase 1)
